Organism: Mus musculus
Source: MSigDB 2026.2.Mm, Mammalian Phenotype Ontology

Members (5):
Dph1 Ift140 Mnt Foxc2 Bnc2

Gene list: MP_ABSENT_PALATINE_BONE
absence of either of two irregularly L-shaped bones located posterior to the maxilla that in part forms the back of the hard palate, part of the nasal cavity and part of the floor of the orbits
Exact source: MP:0004476
